Relations of Saccharomyces cerevisiae MON2 in curated interaction databases, through Pathway Commons

MON2 interacts with ARL1 (IntAct/BioGRID) [PMID 12052896, 16219684, 18418388]; CCR4 (BioGRID) [PMID 29158339]; CDH1 (BioGRID) [PMID 22189709]; GCN1 (IntAct) [PMID 16429126]; GGA1 (BioGRID) [PMID 18418388]; GGA2 (IntAct/BioGRID) [PMID 18418388]; LSM1 (BioGRID) [PMID 23222640]; NAB2 (BioGRID) [PMID 19840948]; NEO1 (BioGRID) [PMID 15314152]; SEC63 (IntAct) [PMID 19536198]; SSA1 (IntAct) [PMID 19536198, 23217712]; SSA2 (IntAct) [PMID 16429126, 19536198].
MON2 is in a complex with ARL1 (IntAct) [PMID 14681455, 20477991]; NEO1 (IntAct) [PMID 14681455, 20477991].